Organism: Homo sapiens
Source: DrugCentral

Targets (6):
- GRIN1 (glutamate ionotropic receptor NMDA type subunit 1): negative allosteric modulator; mechanism of action; pIC50 5.02; ion channel
- GRIN2A (glutamate ionotropic receptor NMDA type subunit 2A): negative allosteric modulator; mechanism of action; pIC50 9.02; ion channel
- GRIN2B (glutamate ionotropic receptor NMDA type subunit 2B): negative allosteric modulator; mechanism of action; pIC50 5.26; ion channel
- GRIN3A (glutamate ionotropic receptor NMDA type subunit 3A): negative allosteric modulator; mechanism of action; ion channel
- HTR3A (5-hydroxytryptamine receptor 3A): ion channel
- SLC22A1 (solute carrier family 22 member 1): pIC50 4.57; transporter

Compound: memantine
